Disease: Coloboma of macula
Species: Homo sapiens
Database: Orphanet rare diseases and associated genes
Description: Coloboma of macula is a rare, non-syndromic developmental defect of the eye characterized by well-circumscribed, oval or rounded, usually unilateral, atrophic lesions of varying size presenting rudimentary or absent retina, choroid and sclera located at the macula leading to decreased vision and, on occasion, other symptoms (e.g. strabismus). It is usually isolated, but may also be associated with Down syndrome, skeletal or renal disorders.
Identifier: ORPHA:98945
Parent terms: is a Developmental defect of the eye; is a Rare genetic isolated non-progressive predominantly macular disorder; is a Genetic developmental defect of the eye; is a Rare isolated non-progressive predominantly macular disorder

Associated genes (4):
- ABCB6 (ATP binding cassette subfamily B member 6 (LAN blood group)): disease-causing germline mutation(s), PMID:22226084
- FZD5 (frizzled class receptor 5): disease-causing germline mutation(s) (gain of function), PMID:26908622
- PAX6 (paired box 6): disease-causing germline mutation(s), PMID:12721955 PMID:16604056
- SALL2 (spalt like transcription factor 2): disease-causing germline mutation(s) (loss of function), PMID:24412933
